folate:monoatomic anion antiporter activity
Gallus gallus, Gene Ontology annotations

Enables the transfer of a solute or solutes from one side of a membrane to the other according to the reaction: Folate derivative (out) + anion (in) = folate derivative (in) + anion (out). The Reduced Folate Carrier (RCF(SLC19A1) acts by an antiport mechanism. RCF carries several folate derivatives: MTX, PMX, ratitrexed, pralatrexate, 5-methyl THF, and 5-formyl THF.

Identifier: GO:0008518
Parent terms: is a monoatomic anion transmembrane transporter activity; is a folic acid transmembrane transporter activity; is a antiporter activity
Aspect: molecular function
Evidence codes: IEA electronic annotation

Genes annotated directly (1):
- SLC19A1 (solute carrier family 19 member 1): enables, IEA
